Organism: Homo sapiens
Source: DSigDB
Evidence: PubChem bioassay activity

Targets (5):
- CYP19A1 (cytochrome P450 family 19 subfamily A member 1)
- ESR1 (estrogen receptor 1): Potency 15.0627 uM; Ratio Potency (uM) 16.9006 uM; Potency 74.8435 uM; ER Potency (uM) 74.8435 uM
- NFE2L2 (NFE2 like bZIP transcription factor 2): Ratio Potency (uM) 21.919 uM; Potency 66.8242 uM
- PPARG (peroxisome proliferator activated receptor gamma): Potency 3.7836 uM
- TSHR (thyroid stimulating hormone receptor): Potency 39.8107 uM

Compound: 2,3,5,6-TETRACHLOROPHENOL
